Organism: Homo sapiens
Source: Harmonizome dataset TISSUES Text-mining Tissue Protein Expression Evidence Scores
Set type: tissue
Association: protein-tissue associations from automated text-mining of biomedical literature
Measurement: association by text-mining

Genes (281):
TBX6, ZP3, DYTN, C4orf17, ACR, ACHE, TYR, MNX1, SERPIND1, RSPH1, CTRL, PDIK1L, LRMDA, PGAP1, PSMD8, MASP2, PMM1, GPR151, COL24A1, CHRD, PAX2, FGF1, STK35, HEXD, ARHGEF9,
TPM1, RNF126, NME8, SLC17A5, RSPH6A, RLBP1, FCN3, C1R, COL27A1, KLK11, P3H1, MASP1, PNMA1, DTX3, RSPH4A, FN3KRP, MMS19, DNAJC14, BRSK1, TIMM44, TRIP11, PLCZ1, PIWIL1, PITX2, LRIG2,
ADAR, SPATA4, NAGA, RPE65, COX15, C1S, ALPP, PKD1, TLR1, PELI1, LHX3, PAX3, LRIG3, PSMC4, ETS2, DNAH8, PSMC1, RAB32, SIX3, FGF8, GPHB5, PPP1R7, PSMB6, GABARAPL2, FCN2,
PRMT3, PRMT6, KLF10, FOXM1, FN3K, CALM3, CALM2, CALM1, CRB2, DAZAP1, GP2, NR2C1, PYCR2, CCNF, PYCR3, GPR139, FGF9, PREP, GPR12, MLKL, ALPG, ALPL, ETS1, GNRH1, LINC00207,
HSPA14, SEC61A1, PSMA1, GPR6, BAG5, HOXB1, GPHA2, SERPINC1, CHD3, DNAJC22, CDC45, MECOM, CDC20, RALA, GSN, GRIN3B, NID1, CPB1, ABCB5, BAG4, TOP1, TMTC1, PAX8, NOTCH1, NME3,
NME4, GALP, NKX2-1, FGF3, FOXQ1, PAX6, NEBL, CLTRN, TPO, PAM16, GPR3, AP1M2, BAG6, WNT1, RYR1, GNRHR, SLBP, MBL2, AP2M1, CRIP1, ABCG4, DNAJB1, CDK1, CSNK2B, HSP90AA1,
MT-ATP8, REL, INCENP, DDX19B, TNNT2, CCK, CYP26A1, VCP, TYRP1, DECR1, RORB, DTX1, TMEM11, IL32, NPS, RPL5, GGCX, FOXP2, NR1H4, CENPV, HSPBP1, DNAH14, DNAH12, POLI, EBF1,
TXN, CIRBP, CDC42, FGF2, NID2, POLB, KLF15, TBX20, TBX4, GAST, HSPA4, TF, TPX2, RAP2B, RAB1B, ATAD3A, PLCD1, PRMT2, SAR1A, ARF3, LRIG1, CD180, RHO, BMP2, DNAH5,
TG, MALL, PRMT5, BACE2, COL11A1, FOXH1, COL5A1, FOXE1, LHX1, CRB1, MELTF, ALDH2, GALR3, VDR, CELF1, NUP153, MESP1, RHOD, FGF17, CAPN1, BMP4, DDX4, NR4A3, RHOQ, TNFSF15,
NMUR2, LHX6, DNAH9, NOX5, ECM1, SLC26A2, DYNLL1, TDG, RDX, USP9X, NME2, DSPP, B3GAT1, DYNC1H1, KHDRBS3, G6PD, PSMB10, PDHX, BAG3, SNHG12, PDXP, ATP6V0A1, LGMN, GSTA3, SPA17,
RPL13A, GSTA4, GSTA2, NAGLU, GSTA1, PRP4K, TBX2, DNAJC5, TLK1, ETFA, SIX4, CFI, ERCC4, MSN, CASP3, NPEPPS, DCT, PRSS1, CRYAB, SIL1, GPC1, BAG2, AGA, PRMT1, RRAS,
STK4, C1QTNF5, PDCL, GALR1, GABARAP, TAC1

Gene set: ascidian
Any of a class (Ascidiacea) of solitary or colonial sessile tunicates that have an oral and an atrial siphon. (BRENDA Tissue and Enzyme Source Ontology, BTO_0000090)
